regulation of cytoplasmic translational initiation in response to stress
Mus musculus, Gene Ontology annotations

Modulation of the frequency, rate or extent of cytoplasmic translational initiation as a result of a stimulus indicating the organism is under stress. The stress is usually, but not necessarily, exogenous (e.g. temperature, humidity, ionizing radiation).

Identifier: GO:1990611
Parent terms: is a regulation of translational initiation in response to stress; is a regulation of cytoplasmic translational initiation; is a regulation of cytoplasmic translation in response to stress
Aspect: biological process
Evidence codes: IDA direct assay

Genes annotated directly (2):
- Eif2ak4 (eukaryotic translation initiation factor 2 alpha kinase 4): involved in, IDA PMID:24333428
- Impact (impact, RWD domain protein): involved in, IDA PMID:24333428
